cystic fibrosis-related diabetes
Homo sapiens, Rat Genome Database disease ontology annotations

This disease is a distinct form of diabetes common in cystic fibrosis (CF), caused by thick mucus scarring the pancreas, leading to insulin insufficiency and resistance. Cystic fibrosis-related diabetes shares traits with Type 1 (insulin deficiency) and Type 2 (insulin resistance) but stems from CF's direct impact on pancreatic function, requiring careful monitoring and management.

Identifier: DOID:9009410
Synonyms: CFRD
Parent terms: is a diabetes mellitus
Evidence codes: IAGP association of genotype and phenotype; IEP expression pattern; IGI genetic interaction

Genes annotated directly (4):
- CFTR (CF transmembrane conductance regulator): IGI PMID:31581148
- SLC26A9 (solute carrier family 26 member 9): IAGP PMID:23670970; IGI PMID:31581148
- HBB (hemoglobin subunit beta): IEP PMID:3346774
- INS (insulin): IEP PMID:8348704
